Organism: Homo sapiens
Source: Probes & Drugs

Targets (6):
- SLC6A3 (solute carrier family 6 member 3): biochemical pActivity 5.77
- ADK (adenosine kinase): inhibitor; biochemical pActivity 8.8; cellular pActivity 7.3
- TACR2 (tachykinin receptor 2): biochemical pActivity 5.07
- OPRK1 (opioid receptor kappa 1): biochemical pActivity 5.34
- OPRD1 (opioid receptor delta 1): biochemical pActivity 5.39
- CHRM1 (cholinergic receptor muscarinic 1): biochemical pActivity 5.57

Compound: ABT-702
